GO term: fatty acid beta-oxidation using acyl-CoA oxidase
Species: Arabidopsis thaliana
Database: Gene Ontology annotations
Description: A fatty acid beta-oxidation pathway in which the initial step, which converts an acyl-CoA to a trans-2-enoyl-CoA, is catalyzed by acyl-CoA oxidase; the electrons removed by oxidation pass directly to oxygen and produce hydrogen peroxide, which is cleaved by peroxisomal catalases. Fatty acid beta-oxidation begins with the addition of coenzyme A to a fatty acid, and ends when only two or three carbons remain (as acetyl-CoA or propionyl-CoA respectively).
Identifier: GO:0033540
Parent terms: is a fatty acid beta-oxidation
Aspect: biological process
Evidence codes: IBA biological aspect of ancestor; IEA electronic annotation

Genes annotated directly (5):
- ACX3 (acyl-CoA oxidase 3): involved in, IBA; IEA
- ACX6 (acyl-CoA oxidase 6): involved in, IBA
- ACX2 (acyl-CoA oxidase 2): involved in, IEA; IBA
- ACX1 (acyl-CoA oxidase 1): involved in, IBA
- ACX5 (acyl-CoA oxidase 5): involved in, IBA
